metanephric glomerular mesangial cell proliferation involved in metanephros development
Sus scrofa, Gene Ontology annotations

The multiplication or reproduction of glomerular mesangial cells in the metanephros, resulting in the expansion of the population.

Identifier: GO:0072262
Parent terms: is a glomerular mesangial cell proliferation; is a cell proliferation involved in metanephros development; part of metanephric glomerular mesangium development
Aspect: biological process
Evidence codes: IEA electronic annotation

Genes annotated directly (1):
- PDGFRB (platelet derived growth factor receptor beta): involved in, IEA
